Organism: Homo sapiens
Source: ChEA3, ARCHS4 co-expression library
Content: the 300 genes whose expression follows the factor's most closely across public RNA-seq samples

Co-expressed genes (300):
PAX3, ROBO1, ETV1, PTPRZ1, RND3, CDH2, QKI, MAP2, TUBA1A, GPM6B, TCF4, POU3F2, CHD7, TAGLN3, FZD3, CRB1, PFN2, SEPTIN2, NREP, CCND2, TRIB2, SOX4, RCN2, WSB1, WSCD1,
SNCAIP, CBX5, BCHE, ILDR2, TSPAN11, SALL1, ITGB8, DLL1, SLC35F1, RFX4, MARCKS, PHYHIPL, DLL3, TUBB3, HNRNPA1, MAGED1, DCC, GTF2I, KLHDC8A, DCLK2, POU3F4, CAPRIN1, SOX11, SCHIP1, RGMB,
TUBB2B, TUBB, SPAG9, SEPTIN11, NOVA1, MAGI1, MAGED4B, JAM2, DPYSL5, CEP170, LDLRAD3, PTN, MARCKSL1, BOC, ADGRL3, TIA1, CKB, KLHL13, ABI2, DBX1, MPDZ, MLLT11, ZNF532, HDAC2, GLCCI1,
SYT11, FNBP1L, IGDCC4, SOX8, DCHS1, SOX6, STMN1, OLIG2, LRRN1, HIP1, GSTA4, ARHGAP21, TOX3, KDM5B, MEGF10, ELOVL2, ENAH, RUFY3, FXYD6, MLECP1, PHF6, PIK3R3, NONO, PCDHGC3, PCDHB2,
FAM181B, ST8SIA2, SALL3, PTPRS, PTPRG, DDR1, CHD9, RHBDL3, SLC1A3, EPHA3, MYEF2, EXOC5, CKAP5, TSPAN3, COLGALT2, HMGCR, PCBP4, ZNF608, NKAIN4, POU3F3, KIF1B, ZNF260, EIF4G2, CRMP1, PCDH18,
ZNF521, NES, MACROH2A2, NKAIN3, LRIG1, SMOC1, APC, HNRNPK, JAM3, SEMA6D, CORO1C, TTC3, SOX21, SOX2, ZNF436, SHD, SRGAP2C, SGCB, GRIK3, AUTS2, SEPTIN7, DCAF7, DPYSL4, MAPK10, RSPRY1,
NPAS3, TMEM47, SNRPGP10, WNK3, SCD5, TNKS, VANGL2, PMP2, SOX9, HMGCS1, PON2, LRP4, NRCAM, MSMO1, RGMA, OAZ1, MSI2, ZEB1, FEZ1, CRISPLD1, VEZF1, CRABP1, PTPRD, NCAN, RO60,
CLASP2, CNTFR, SRGAP2B, NUDT11, ATAT1, IPO9, STOX2, HP1BP3, DCTN4, BCAN, ANXA11, CACHD1, OLIG1, ZNF254, TMSB15A, PGAP1, CORO2B, RBFOX2, CSPG5, NTRK2, BAZ2B, NFIA, YWHAQ, NCAM1, RFTN2,
FAT3, MMP16, SH3BP4, HMGB1, FRYL, SDK2, PJA2, FAM110B, P2RX3, ZNF286A, TRO, EDNRB, SACS, CCDC14, IGFBPL1, NHSL1, RTL6, DYNC1I2, TRIM2, PNMA1, VAMP8, MYH10, ADAMTS3, CCDC88A, RNF180,
ZNF423, DCX, TLE1, FGFBP3, SYNGR2, TMPO, KIF15, LIFR, REV3L, GPSM2, MPPED2, EPHB2, GAREM2, CCNJ, MAML2, MAGED4, CYBA, PRTFDC1, UBE2E3, TUBA1B, SMARCAD1, ADGRL2, LRRN3, PRR13, ACTG1,
APBB2, LRP6, DBN1, GRIA4, CRACD, ARPC1B, KIF11, FABP7, KLHL7, S100A11, TFDP2, MIB1, DHX40, GREB1L, CASK, RCN1, DST, SRP9, TP53BP1, ZKSCAN1, ZNF704, SEMA5A, MID1, DPYSL2, ST18,
GAS2L3, DPY19L3, GNG2, BTBD17, SMARCE1, SQLE, ZNF536, MORF4L1, ZNF462, PCDHGB7, RCOR2, GTF2IP4, NEO1, BICD1, ZFHX4, HNRNPA0, IFT81, DPYSL3, MAGED2, CREB1, KLHL9, RBBP4, CIB1, DENND5B, KLF12

Transcription factor: TCF12 (transcription factor 12)
